Organism: Danio rerio
Source: Alliance of Genome Resources curated wild-type expression
Aspect: zebrafish anatomy

Genes expressed here (12):
- hamp (hepcidin antimicrobial peptide): (Adult, western) PMID:28655927
- adamts13 (ADAM metallopeptidase with thrombospondin type 1 motif, 13): (Adult, western) PMID:31753928
- igf1 (insulin like growth factor 1): (Adult, expression assay) PMID:35966057
- il6 (interleukin 6 (interferon, beta 2)): (Adult, expression assay) PMID:37086862
- fgg (fibrinogen gamma chain): (Adult, western) PMID:24553182
- cp (ceruloplasmin): (Adult, western) PMID:33440782
- fgb (fibrinogen beta chain): (Adult, western) PMID:24553182
- oxt (oxytocin): (Adult, expression assay) PMID:36588101
- fga (fibrinogen alpha chain): (Adult, western) PMID:33440782
- f7 (coagulation factor VII): (Adult, expression assay) PMID:23954211
- ins (preproinsulin): (Adult, expression assay) PMID:25759395
- f9a (coagulation factor IXa): (Adult, western) PMID:40127118

Structure: blood plasma
Portion of organism substance that is the liquid matrix of blood.
Identifier: ZFA:0005654
Parent terms: is a portion of organism substance; part of blood
